MSpappaa
Caenorhabditis elegans, Alliance of Genome Resources curated wild-type expression

Embryonic cell of pedigree MSpappaa.

Identifier: WBbt:0006637
Parent terms: is a body wall muscle cell from MS lineage; is a embryonic cell; is a VML muscle

Genes expressed here (3):
- hlh-1 (Myoblast determination protein 1 homolog): (Nematoda Life Stage, immunohistochemistry) PMID:2175254
- elt-6 (Transcription factor elt-6): (Nematoda Life Stage, in situ reporter) PMID:11532911
- egl-18 (Putative transcription factor egl-18): (Nematoda Life Stage, in situ reporter) PMID:11532911
